Organism: Homo sapiens
Source: ChEA3 tissue library, skin
Content: genes co-expressed with the factor in samples of this tissue

Co-expressed genes (300):
GANAB, C1QL1, C1QL4, CPSF7, LMNB1, CDH24, BRINP3, ILF3, FOXG1, MCIDAS, POLD1, RXFP2, CLK3P2, SSRP1, DDX11, KHSRP, RECQL4, LSM14B, TACC3, CHTF18, ANO2, MCM2, HIRA, PRRC2A, NSD2,
NEURL4, SNRNP200, LMNB2, SBK2, SF1, SIGLEC22P, DAG1, CADM4, KIFC1, ZBTB12, NKX6-1, MCM4, PTBP1, GDF1, AC016717.1, EWSR1, DAGLA, RP11-242D8.2, PRPF19, HNRNPK, NDOR1, HNRNPUL1, MTA1, RPA1, WDR6,
TRIM28, CTD-2318O12.1, QSOX2, LLGL1, POLE, ATXN2L, LIG1, AMH, OR2T33, CNOT3, CCDC116, PRKCSH, MDC1, SRRM2, U2AF2, KHDRBS1, RP11-669M2.2, PRPF8, UBQLN1, SRSF1, SF3A1, B4GALNT1, KLC2, RP11-551L14.7, ZNF664,
DCAF15, SMARCD1, NUP153, CHERP, TCOF1, ACIN1, RAVER1, MCM5, PBX2, SPATA25, ZNF512B, LL0XNC01-240C2.1, SRRT, OR2T8, HNRNPL, HCG4P3, SF3A2, NEMP1, STIP1, RYR1, SF3B3, YBX1, RP1-142F18.2, UBA2, ANKRD63,
AC226119.4, OR2L13, TAF15, AKAP1, INPPL1, CDCA5, NRGN, MTA2, NCAPD2, XPO1, RHBDL3, BAG6, EPHA5, INCENP, ARHGAP33, CTC-281F24.5, FAM168A, DHX9, ATAD2, MPP2, ALDH1A2, PKN3, RP11-56M3.1, CDRT15, EIF4G1,
GLYR1, HNRNPM, CT47A12, NUP188, RAP1GAP2, SF3B2, TMPO, NUDT21, PELP1, IPO8, MSTN, SERBP1, VCP, PARD6A, HDGF, ANP32A, NONO, TIGD3, FANCG, DEK, DAZAP1, DTX3, CEP131, PSMD3, TSSK5P,
SPINDOC, NSUN2, FGF17, FLNA, SMC1A, HNRNPAB, SMARCB1, CCAR2, WBP11, NUCKS1, CEP85, RP4-740C4.5, PES1, WDR5, RPL6, SYMPK, EDC4, KPNB1, CALM3, NKX2-1, TOPBP1, FANCI, PTPRF, RP13-685P2.7, PCNX3,
RTEL1, ARVCF, CBX1, CAD, GTF2H4, KDM1A, ACTN4, NCAPG2, TOMM40, FAM171A2, RBM12, CHTF8, RP11-690I21.1, INPP5J, MYH9, TIMELESS, NLGN2, PROZ, CARM1, GOLM1, TICRR, MEN1, NCAPH, FUBP3, PLEKHG4,
UBTF, SUPT16H, VARS2, NAA40, MS4A6E, NACC1, CBX3P4, NOMO1, HCFC1, USP10, CFL1, FAM8A2P, HSFX1, FKBP4, HNRNPU, STRN4, CNOT1, OR14A2, CIZ1, SENP3, ZNF653, KCNH3, OR14K1, PABPC1, SART1,
XPO7, PCDHB17P, HMGN1, TCF3, OVOL3, DHRS13, CMTR1, GOLGA8UP, BAHD1, GLP2R, SAFB, PIP5K1A, LIME1, MTMR8, DHFR, CACNG6, MYBL2, WDR82, NUP205, MYRF, GOLGA2P7, NETO2, ARHGEF17, CCHCR1, FANCA,
TROAP, FEN1, TMEM123, H1-0, ATN1, THAP12, MAML1, SNRNP70, ARHGAP19, SPAG5, DDB1, ICE1, GNG13, ERCC2, PPP3R1, NDC1, GDI1, BRSK1, OCRL, ACRBP, TELO2, RP11-655G22.2, CYP2D8P, USP19, PPM1G,
ARHGAP39, WFIKKN1, ZC3H18, UBE2S, UPF1, RP11-364B14.3, APH1A, DIAPH1, CCDC85C, PLCG1, PARP1, USP5, MTHFD1, NEO1, CHD4, RP11-173M1.5, DUXAP8, NXF3, MCM3, ZDHHC18, DDX12P, CLPTM1L, TOP2A, PPP1CC, RCC1

Transcription factor: ZNF705E (zinc finger protein 705E, pseudogene)
